# UDP-3-O-[(3R)-3-hydroxyacyl]-glucosamine N-acyltransferase activity

Organism: Escherichia coli K-12
Source: Gene Ontology annotations
Aspect: molecular function
Evidence codes: IBA biological aspect of ancestor; IDA direct assay; IEA electronic annotation

Catalysis of the reaction: a UDP-3-O-[(3R)-3-hydroxyacyl]-alpha-D-glucosamine + a (3R)-hydroxyacyl-[ACP] = a UDP-2-N,3-O-bis[(3R)-3-hydroxyacyl]-alpha-D-glucosamine + holo-[ACP] + H+.

Genes annotated directly (1):
- lpxD (UDP-3-O-(3-hydroxymyristoyl)glucosamine N-acyltransferase): enables, IDA PMID:18422345; IDA PMID:8366125; IEA; IBA

Identifier: GO:0103118
Parent terms: is a acyltransferase activity, transferring groups other than amino-acyl groups
